Asthma and Nasal Polyps
Rattus norvegicus, Rat Genome Database disease ontology annotations

Identifier: DOID:9006961
Parent terms: is a asthma; is a Nasal Polyps
Evidence codes: ISO sequence orthology

Genes annotated directly (1):
- RT1-Da (RT1 class II, locus Da): susceptibility, ISO PMID:22391069
